coenzyme A transmembrane transporter activity
Danio rerio, Gene Ontology annotations

Enables the transfer of coenzyme A from one side of a membrane to the other. Coenzyme A, 3'-phosphoadenosine-(5')diphospho(4')pantatheine, is an acyl carrier in many acylation and acyl-transfer reactions in which the intermediate is a thiol ester.

Identifier: GO:0015228
Parent terms: is a organophosphate ester transmembrane transporter activity; is a nucleobase-containing compound transmembrane transporter activity; is a sulfur compound transmembrane transporter activity
Aspect: molecular function
Evidence codes: IBA biological aspect of ancestor; IDA direct assay; ISS sequence or structural similarity

Genes annotated directly (3):
- slc25a17 (solute carrier family 25 member 17): enables, IDA PMID:31187491; IBA
- slc25a17l (solute carrier family 25 member 17-like): enables, IDA PMID:31187491; IBA
- slc25a42 (solute carrier family 25 member 42): enables, ISS
